# protein-macromolecule adaptor activity

Organism: Arabidopsis thaliana
Source: Gene Ontology annotations
Aspect: molecular function
Evidence codes: IBA biological aspect of ancestor; IDA direct assay; IPI physical interaction; ISS sequence or structural similarity

An adaptor activity that brings together two or more macromolecules in contact, permitting those molecules to function in a coordinated way. The adaptor can bring together two proteins, or a protein and another macromolecule such as a lipid or a nucleic acid.

Genes annotated directly (17):
- AT1G14570 (UBX domain-containing protein): enables, IDA PMID:23747397
- AT1G21810 (filament-like protein (DUF869)): enables, IDA PMID:25541219
- AT1G60460 (uncharacterized protein): enables, IPI with SPO11-2, ATSPO11-1 PMID:26917763; IBA
- AT1G68660 (Ribosomal protein L12/ ATP-dependent Clp protease adaptor protein ClpS family protein): enables, IDA PMID:29401302
- AT1G77800 (PHD finger family protein): enables, IPI with ADA2A, ING1 PMID:36879016
- AT3G05270 (filament-like protein (DUF869)): enables, IDA PMID:25541219
- AT3G58110 (uncharacterized protein): enables, IPI with JAZ6 PMID:31706031
- AT4G10790 (UBX domain-containing protein): enables, IDA PMID:30087208
- AT4G18490 (uncharacterized protein): enables, IPI with ZYP1a, ZYP1b PMID:41254312
- AT5G39790 (PROTEIN TARGETING TO STARCH (PTST)): enables, IPI with GBSS1 PMID:31694903
- BBX30 (B-box type zinc finger family protein): enables, IDA PMID:27015278
- BBX31 (B-box type zinc finger family protein): enables, ISS PMID:27015278
- CAO (chloroplast signal recognition particle component (CAO)): enables, IPI with CPSRP54, ALB3 PMID:20018841; IBA
- CP12-2 (CP12 domain-containing protein 2): enables, IPI with PRK, GAPA PMID:16258009; IPI with PRK, GAPA PMID:17947231
- CPISCA (chloroplast-localized ISCA-like protein): enables, IDA PMID:15888686; IBA
- ERG28 (ergosterol biosynthesis protein): enables, IPI with 3BETAHSD/D1, SMO1-1, AT5G18210 PMID:24326590; IBA
- ETO1 (tetratricopeptide repeat (TPR)-containing protein): enables, IPI with ACS5 PMID:15118728; IBA

Genes annotated directly: enables, IBA (55):
AT1G11110 AT1G12470 AT1G16690 AT1G21630 AT1G31440 AT1G61150 AT1G70400 AT1G79090 AT2G04750 AT2G31440 AT3G20430 AT3G22270 AT3G56900 AT4G09300 AT4G14990 AT4G18060 AT4G29870 AT4G30825 AT4G34660 AT5G04670 AT5G48460 AT5G55400 AT5G59140 AT5G65274 AT5G66810
AtATG18a ATG18B ATG18C ATG18D ATG6 CRK EHD1 EHD2 emb1220 EOL1 EOL2 FIM1 FIM5 G18E GC1 GC2 ORC4 PDF2 PEX14 PEX3 PEX3-1 PEX5 PFD3 RanBPM RAPTOR1
RAPTOR2 SE SIEL THO5 VPS11

Further genes annotated to more specific terms (243):
AT5G27920, ATG2, AT4G11560, SYP23, SYP72, AT4G04260, AT4G05060, ING2, VCS, AT2G39795, SYP31, TFL2, AT1G10730, ELP1, VPS41, DET1, VAM3, VPS35B, AT1G60070, GRH1, AKRP, AT1G09320, VAMP727, MEMB11, AT2G25120,
SUN1, ATI1, ELIP2, AT5G43930, ECT9, AT4G11970, VAMP726, SYP122, ATYKT62, MBD4, SUN2, AT4G30640, ECT11, AT2G35360, SYP132, GRL, AT4G17850, AT1G54320, NPSN11, NPSN12, ELIP1, VRN5, AT2G39790, VAMP712, SYP43,
SYP121, AT1G54110, MBD3, SYP21, SETH5, LIL3:1, AT4G24550, AT5G61090, AT2G46190, SYP41, SDG14, OHP, AT5G47180, AT5G46630, APC6, SEP1, MEMB12, RPN13, AT4G32620, PGR7, SKIP1, ATZW10, AT1G16360, VAMP725, EDM2,
FBP7, VAMP711, WDR5b, AFB4, AT4G20350, AT3G06520, OHP2, SNAP30, AT1G04140, SAR1, CPSF30, VEL1, AT5G47480, VAMP713, MBD12, VAP27-1, CRY1, ECT6, AT1G47830, AT5G22780, AFB5, AT5G64730, AT3G18860, ATCSA-1, APC7,
ECT1, AT5G04010, HAP13, SDH7, ALPHA-SNAP2, MBD6, AT1G16225, PVA12, SYP32, SYP111, AT5G61120, AT4G11175, SYP52, SDH6, SYP61, HBT, SDG16, ATRAD17, AT4G02735, VAP27-2, ELF9, AT4G02733, MAD1, AL1, AT5G06830,
AT5G46150, AT1G15870, JMJD5, MAMI, EMB506, SGR4, GOS11, FBW2, AT5G47490, ECT5, BI1, ATBET12, ALIS1, AT1G43770, NPSN13, AT1G02740, AP19, VIN3, VAMP723, MBD02, AFB2, MAG1, VAMP724, AT4G37280, AT5G16680,
AtSec20, SYP125, AT1G73430, AT5G61110, VPS35A, GOS12, SYP51, SYP124, ATX1, AT4G02760, ATSYP24, SLY1, AT1G51270, AT4G21450, AT5G23680, TIR1, VAMP721, AT2G23830, LIL3:2, SYP73, VCR, alpha-ADR, GRF6, AT4G23120, AT5G63520,
ATARCA, AT3G14740, AT1G08350, AT3G43990, VEL2, SYP42, COI1, PTM, AT1G16230, GSNAP, SYP112, ING1, AT3G12345, AT1G77620, VTI13, VPS35C, RACK1B_AT, AT4G00170, AT5G67140, SYP123, AFB3, AT5G12410, WDR5a, AT4G36090, MBD7,
AT4G32680, SHL1, ALPHA-SNAP1, SGS3, MBD5, AL7, AT4G02740, SDG29, NPQ4, AT5G08005, EBS, ZIP4, AT5G61100, AT4G35410, GRF8, CDC27a, AT5G05990, ALIS5, ECT10, VAMP714, AT1G05910, ECT8, YKT61, SYP81, AT5G02050,
SNAP29, AT5G52270, ATI2, AGB1, AT3G02890, GAMMA-ADAPTIN 1, AT1G31730, RACK1C_AT, APC8, ATX2, AT1G19750, SYP71, AT5G05210, MBD1, VTI1B, SNAP33, SYP131, SEC22

Identifier: GO:0030674
Synonyms: protein binding, bridging
Parent terms: is a molecular adaptor activity
Child terms with annotated genes: soluble NSF attachment protein activity (4); SNAP receptor activity (59); signaling adaptor activity (5); protein-membrane adaptor activity (31); ubiquitin-like protein reader activity (2); cargo adaptor activity (18); chromatin-protein adaptor activity (55); kinetochore adaptor activity (2); protein-RNA adaptor activity (20); molecular condensate scaffold activity (8); enzyme-substrate adaptor activity (39); autophagy cargo adaptor activity (3)
